Organism: Homo sapiens
Source: Harmonizome dataset HMDB Metabolites of Enzymes
Set type: metabolite
Association: protein-metabolite associations by manual literature curation
Measurement: association by literature curation

Genes (34):
CPT2, PNLIPRP2, PLB1, MOGAT3, LIPG, APOC3, SLC27A1, LIPF, APOA5, MOGAT1, APOE, MOGAT2, CES1, CETP, PNLIP, DGAT1, LIPE, PNPLA3, APOA4, P4HB, LIPC, DGAT2, CPT1A, APOA1, LPL,
LIPA, MTTP, PNPLA4, CPT1B, MGLL, APOB, PNLIPRP1, CEL, CD36

Gene set: TG(15:0/15:0/20:3n6)
Link: http://www.hmdb.ca/metabolites/HMDB43006
